microRNA set: Klf15
Species: Rattus norvegicus
Database: miEAA, miRTarBase mature

microRNAs (3):
- rno-miR-133a-3p
- rno-miR-133b-3p
- rno-miR-290
